Organism: Homo sapiens
Source: miEAA, NPInter mature

microRNAs (9):
- hsa-miR-326
- hsa-miR-4500
- hsa-miR-330-3p
- hsa-miR-188-3p
- hsa-miR-760
- hsa-miR-4458
- hsa-miR-296-3p
- hsa-miR-6866-3p
- hsa-miR-324-3p

microRNA set: PPP1R18
